Organism: Homo sapiens
Source: Enrichr library BioPlex 2017
Set type: proteins that physically interact with the named protein or belong to its complex
Resource: http://bioplex.hms.harvard.edu/

Genes (19):
- ANGEL1 (angel homolog 1)
- ARL10 (ARF like GTPase 10)
- CD79A (CD79a molecule)
- CD79B (CD79b molecule)
- CDH5 (cadherin 5)
- DCAF11 (DDB1 and CUL4 associated factor 11)
- DOCK5 (dedicator of cytokinesis 5)
- FAM131B (family with sequence similarity 131 member B)
- GPN3 (GPN-loop GTPase 3)
- KLHL22 (kelch like family member 22)
- MICU2 (mitochondrial calcium uptake 2)
- MICU3 (mitochondrial calcium uptake 3)
- PCDHB11 (protocadherin beta 11)
- RANBP6 (RAN binding protein 6)
- SLC39A12 (solute carrier family 39 member 12)
- TBC1D22A (TBC1 domain family member 22A)
- THUMPD3 (THUMP domain 3 tRNA guanosine methyltransferase)
- TRIM44 (TRIM family member 44)
- TUBA1B (tubulin alpha 1b)

Gene list: CBARA1
